Gene list: CLIDINIUM
Species: Homo sapiens
Database: Harmonizome dataset DGIdb Drug Targets 2026
Description: The ester resulting from formal condensation of benzilic acid and 3-hydroxy-1-methyl-1-azoniabicyclo[2.2.2]octane. It is used, generally as the bromide, for the symptomatic treatment of peptic ulcer disease and also to help relieve abdominal or stomach spasms or cramps due to colicky abdominal pain, diverticulitis, and irritable bowel syndrome. (Chemical Entities of Biological Interest Ontology, CHEBI_3743)
Link: https://dgidb.org/results?searchType=drug&searchTerms=CLIDINIUM
Set type: drug
Association: protein-drug associations by data aggregation and curation
Measurement: association by data aggregation

Genes (3):
- CHRM1 (cholinergic receptor muscarinic 1)
- CHRM2 (cholinergic receptor muscarinic 2)
- CHRM3 (cholinergic receptor muscarinic 3)
